cytoplasmic side of endoplasmic reticulum membrane
Schizosaccharomyces pombe, Gene Ontology annotations

The leaflet of the endoplasmic reticulum membrane that faces the cytoplasm, including any protein embedded in, attached to, or peripherally associated with it.

Identifier: GO:0098554
Parent terms: is a cytoplasmic side of membrane; part of endoplasmic reticulum membrane
Aspect: cellular component
Evidence codes: IBA biological aspect of ancestor; IC inferred by curator; ISS sequence or structural similarity; NAS non-traceable author statement; TAS traceable author statement

Genes annotated directly (8):
- alg2 (mannosyltransferase complex subunit Alg2): is active in, TAS PMID:9878760
- scp1 (Sre1 cleavage-activating protein Scap Scp1): is active in, TAS PMID:16537923 | located in, NAS PMID:15797383
- alg11 (GDP-Man:Man3GlcNAc2-PP-Dol alpha-1,2-mannosyltransferase Alg11): is active in, TAS PMID:9878760
- sre1 (transcription factor Sre1): is active in, TAS PMID:16537923 | located in, NAS PMID:15797383
- alg14 (UDP-GlcNAc transferase associated protein Alg14): is active in, TAS PMID:9878760
- ypf1 (aspartic endopeptidase Ypf1): is active in, IBA
- alg1 (mannosyltransferase complex subunit Alg1): is active in, ISS
- alg13 (N-acetylglucosaminyldiphosphodolichol N-acetylglucosaminyltransferase Alg13): is active in, TAS PMID:9878760

Genes annotated directly: is active in, IC (9):
nus1, rer2, SPOM_SPAC11D3.09, erg9, get2, mga2, get1, SPOM_SPBC8E4.03, gpt2

Complexes and other annotated entities (1):
- SREBP-SCAP transcription regulator complex: located in, NAS PMID:15797383
